mRNA splicing, via spliceosome
Homo sapiens, Harmonizome dataset GO Biological Process Annotations 2023

The joining together of exons from one or more primary transcripts of messenger RNA (mRNA) and the excision of intron sequences, via a spliceosomal mechanism, so that mRNA consisting only of the joined exons is produced. (Gene Ontology, GO_0000398)

Link: http://amigo.geneontology.org/amigo/term/GO_0000398
Set type: biological process
Association: gene-biological process associations from curated gene annotations
Measurement: association by literature curation

Genes (212):
ALYREF, AQR, BCAS2, BUD13, BUD31, C9orf78, CACTIN, CASC3, CDC40, CDC5L, CDK13, CELF4, CENATAC, CLNS1A, COIL, CRNKL1, CTNNBL1, CWC15, CWC22, CWC25, CWC27, CWF19L1, CWF19L2, DBR1, DCPS,
DDX1, DDX17, DDX20, DDX23, DDX39A, DDX39B, DDX41, DDX46, DDX5, DHX15, DHX16, DHX35, DHX38, DHX8, DHX9, DNAJC17, EFTUD2, EIF4A3, ESS2, FRA10AC1, FRG1, GCFC2, GEMIN2, GEMIN4, GEMIN5,
GEMIN6, GEMIN7, GEMIN8, GPATCH1, GPKOW, HNRNPA1, HNRNPA2B1, HNRNPA3, HNRNPC, HNRNPF, HNRNPH1, HNRNPH3, HNRNPK, HNRNPM, HNRNPR, HNRNPU, HSPA8, HTATSF1, IK, ISY1, LSM2, LSM3, LSM4, LSM5, LSM6,
LSM7, LSM8, MAGOH, MAGOHB, METTL14, METTL3, MFAP1, MTREX, NCBP1, NCBP2, NCBP2L, NOVA1, NOVA2, NR5A1, PABPC1, PHF5A, PIN1, PLRG1, PNN, PPIE, PPIH, PPIL1, PPIL3, PPWD1, PQBP1,
PRMT5, PRMT7, PRP4K, PRPF19, PRPF3, PRPF31, PRPF38A, PRPF4, PRPF40A, PRPF40B, PRPF6, PRPF8, PUF60, RALY, RBM10, RBM14, RBM17, RBM19, RBM22, RBM4, RBM41, RBM42, RBM4B, RBM5, RBM6,
RBM8A, RBMX, RBMX2, RBMXL2, RBMXL3, RNF113A, RNPC3, RNPS1, RSRC1, RSRP1, SART1, SART3, SCAF11, SCNM1, SDE2, SF3A1, SF3A2, SF3A3, SF3B1, SF3B2, SF3B3, SF3B4, SF3B5, SF3B6, SFPQ,
SLU7, SMN1, SMU1, SNIP1, SNRNP200, SNRNP27, SNRNP35, SNRNP40, SNRNP70, SNRPA, SNRPA1, SNRPB, SNRPB2, SNRPD1, SNRPD2, SNRPD3, SNRPE, SNRPF, SNRPG, SNRPGP15, SNRPN, SNU13, SNW1, SRPK1, SRPK2,
SRPK3, SRRM1, SRRM2, SRSF1, SRSF10, SRSF12, SRSF2, SRSF3, SRSF4, SRSF5, SRSF6, SRSF7, SRSF8, SRSF9, STRAP, SYF2, SYNCRIP, TFIP11, TGS1, TRA2A, TRA2B, TSSC4, TXNL4A, U2AF1, U2AF1L4,
U2AF2, USP39, USP49, WBP4, WDR77, WDR83, XAB2, YTHDC1, ZCCHC8, ZMAT2, ZRSR2, ZRSR2P1
